# penile benign neoplasm

Organism: Mus musculus
Source: Alliance of Genome Resources disease annotations
Evidence codes: IEA electronic annotation

Associated genes (3):
- Ccnd1 (cyclin D1): marker via orthology, IEA based on CCND1 (Hsa)
- Ptges (prostaglandin E synthase): marker via orthology, IEA based on PTGES (Hsa)
- Top2a (topoisomerase (DNA) II alpha): marker via orthology, IEA based on TOP2A (Hsa)

Identifier: DOID:11624
Parent terms: is a male reproductive organ benign neoplasm; is a Penile Neoplasms
